Gene list: GOBP_NEGATIVE_REGULATION_OF_TRANSCRIPTION_ELONGATION_BY_RNA_POLYMERASE_II
Species: Mus musculus
Database: MSigDB 2026.2.Mm, GO biological process
Description: negative regulation of transcription elongation by RNA polymerase II
Exact source: GO:0034244

Members (21):
- Axin1 (axin 1)
- Cdk9 (cyclin dependent kinase 9)
- Cdkl5 (cyclin dependent kinase like 5)
- Eapp (E2F-associated phosphoprotein)
- Ezh2 (enhancer of zeste 2 polycomb repressive complex 2 subunit)
- Hexim1 (hexamethylene bis-acetamide inducible 1)
- Hnrnpu (heterogeneous nuclear ribonucleoprotein U)
- Nelfa (negative elongation factor complex member A, Whsc2)
- Nelfb (negative elongation factor complex member B)
- Nelfcd (negative elongation factor complex member C/D, Th1l)
- Nelfe (negative elongation factor complex member E, Rdbp)
- Parp1 (poly (ADP-ribose) polymerase family, member 1)
- Ppp1ca (protein phosphatase 1 catalytic subunit alpha)
- Ppp1r10 (protein phosphatase 1, regulatory subunit 10)
- Recql5 (RecQ protein-like 5)
- Rnf168 (ring finger protein 168)
- Rnf8 (ring finger protein 8)
- Shh (sonic hedgehog signaling molecule)
- Sirt6 (sirtuin 6)
- Supt4a (SPT4A, DSIF elongation factor subunit)
- Vhl (von Hippel-Lindau tumor suppressor)
